TERC (Homo sapiens): relations recorded in curated interaction databases

TERC interacts with DKC1 (IntAct/BioGRID) [PMID 18082603, 19179534, 22085966]; GAR1 (BioGRID) [PMID 18082603]; NAF1 (IntAct) [PMID 16601202]; NHP2 (BioGRID) [PMID 18082603]; RIGI (BioGRID) [PMID 32513696]; RNA28S5 (IntAct) [PMID 27184079]; RNU1-1 (IntAct) [PMID 27184079]; RUVBL1 (IntAct/BioGRID) [PMID 18358808]; RUVBL2 (IntAct/BioGRID) [PMID 18358808]; SMN1 (BioGRID) [PMID 30165668]; SMN2 (BioGRID) [PMID 30165668]; TERT (IntAct/BioGRID) [PMID 11432839, 18358808, 19701182]; VIRMA (BioGRID) [PMID 29507755]; WRAP53 (IntAct) [PMID 19179534, 25467444].